Organism: Homo sapiens
Source: Enrichr library ARCHS4 Kinases Coexp
Set type: genes whose expression correlates most with the named gene across public RNA-seq samples
Resource: http://amp.pharm.mssm.edu/archs4

Genes (299):
ENTPD7 ERBIN CENPI NCAPG2 SYNCRIP GNA13 RBM12 WASHC4 USP1 TFDP1 CNOT1 SP1 PRKD3 IPO5 PIP5K1A TTLL13 BTBD1 TMED7-TICAM2 TMPO UNC93B6 LARP4 NUP58 NIPA2 UHMK1 ALYREF
TFRC GCN1 USP24 CAPRIN1 EXOC8 ETF1 CDC25A ATP13A3 PSME4 TASOR2 SEC24D ELP1 TLK2 STRN ARL8B URB2 TXNRD1 IPMK CARNMT1 TOPBP1 PANK3 PRKDC ZNF664 LRRC59 NOC3L
MED23 ATP11B EIF4G1 TRIP12 HSPA9 ZFAND4 RP11-278L15.6 STK26 SERBP1 DDX18 NSUN2 CTNNAL1 EIF2AK3 STXBP5 OXSR1 FDXR NOP14 SYPL1 NUP50 UBE3C ANAPC1 NUFIP2 USP7 FHOD1 MTRR
KPNB1 TWF1 TNPO1 SMCR8 EIF3B MTPN SEC24A POLR2B FAR1 CAST EXO1 ANLN IARS1 DEPDC1 NUP188 CDV3 HS2ST1 RFWD3 SLC71A2 SPIN1 CLTC IGF2R HSP90B1 RLIM TRPM7
NOP9 GSTA3 U2AF2 RANBP2 PRPS2 PIKFYVE SUPT6H SP3 MED13L DDX3X IARS2 BTBD18 RAD21 ABCE1 HNRNPL BLTP2 KIF11 DYNLT5 ATXN1L RP11-115M14.1 LRPPRC EPG5 ZDHHC4P1 UBQLN1 TM9SF3
EIF4B UGGT1 OPA1 MTOR ZFP91 PI4K2B SLC30A1 PUS7 FAM91A1 AHCTF1 CANX OSBPL8 FBXL3 SENP3 EIF3A PHB2 SRSF10P1 EIF5 GPD2 CDC6 WDR43 RNF169 CCDC47 LMNB2 PPP4R3A
BPNT2 NCAPD2 EIF1AD PES1 IQGAP1 PPP4R2 ADAR INCENP APH1B SSR3 WAPL SOS2 HASPIN RAD23B BIVM-ERCC5 SELENOI DCAF17 RCOR1 GSPT1 DIDO1 RP11-1H15.1 PRPF8 WDR26 DHX9 ICMT
CUL3 MAN2A1 ZDHHC5 RRP1B CKAP5 ITPRID2 IPO7 EZR ZNF17 BMP2K PKN2 ESYT2 HNRNPF PPP1CC ARFGEF2 KLF4P1 ECPAS PTPN11 HUWE1 UBR5 PTBP3 SLK SDE2 GK CCT6A
SLC7A2 KHDC4 NUP133 HEATR1 DESI2 DDX21 RAP1A ASXL2 DENND11 TMED5 CEP55 CMTM6 MBNL1 PDCD11 PDS5A ATG4C CCT5 G3BP1 TNKS2 MTHFD2 MCMBP CDR2 SRSF1 TRIM25 SMC4
NOLC1 PCNA PARP9 ATAD2 PICALM TRAPPC10 MTFR2 RALGAPB MKI67 PSMD8P1 MTHFD1L ARL5B ISY1-RAB43 PPP1R15B NUP153 MED13 DIAPH1 HOXA2 WDR36 ZC3H11A NBN HSPA8 ENTR1 HNRNPU ACTR2
DHX15 SGPP1 DIP2B CSE1L NSD1 RACGAP1 AGFG1 EFR3A IDE E2F8 FAM199X CPOX PRDM4 HSPD1 IPO8 ICE1 GSR GALNT1 SSRP1 DNAJC13 RAB35 MCM4 STK38L MBOAT1 NAA50
CCNA2 OSGIN2 DHX38 YBX1 NUP205 RP11-613M5.1 EPRS1 ZDHHC20 ARMC5 TARS1 LPGAT1 LMNB1 XPOT FANCI SMG5 KDM5C SUZ12 NEMP1 SRXN1 UBA2 SMC1A NRAS TFB2M NF1

Set: CHUK human kinase ARCHS4 coexpression
